Curated Gene Ontology annotations of one organism
Evidence codes: ISS sequence or structural similarity

acetaldehyde dehydrogenase (acetylating, NAD+) activity (molecular function, GO:0008774)
- hsaG (Propanal dehydrogenase (CoA-propanoylating)): enables, ISS

carbohydrate phosphorylation (biological process, GO:0046835)
- mak (Maltokinase): involved in, ISS

trehalose biosynthetic process (biological process, GO:0005992)
- mak: involved in, ISS

extracellular region (cellular component, GO:0005576)
- mpb83 (Cell surface glycolipoprotein MPB83): located in, ISS

Organism: Mycobacterium tuberculosis variant bovis BCG str. Tokyo 172
